# MS751

Organism: Homo sapiens
Source: Harmonizome dataset COSMIC Cell Line Gene CNV Profiles
Set type: cell line
Association: gene-cell line associations by copy number variation of gene across cell lines
Measurement: copy number variation by microarray

disease: epidermoid carcinoma (cervix primary) (Cell Line Ontology, CLO_0007878)

High copy number (22):
CDC14C, FIGNL1, VWC2, ZPBP, DDC, SPMIP7, IKZF1, GRB10, COBL, ZNF716, MRPS17, NIPSNAP2, ZNF713, SEPTIN14, HPVC1, VSTM2A, VOPP1, SEC61G, LANCL2, EGFR-AS1, EGFR, ABCA13

Low copy number (4):
OR7E156P, LOC647264, OR52N5, OR52N1
